# growth plate cartilage chondrocyte proliferation (GO:0003419)

Organism: Homo sapiens
Source: miEAA, GO Annotations indirect mature

microRNAs (7):
hsa-miR-193b-3p hsa-miR-203a-3p hsa-miR-3148 hsa-miR-4495 hsa-miR-449b-3p hsa-miR-548e-5p hsa-miR-5680
